Organism: Mus musculus
Source: Alliance of Genome Resources curated wild-type expression
Aspect: anatomical structure

Genes expressed here (121):
- Acta2 (actin alpha 2, smooth muscle, aorta): (TS17, immunohistochemistry) PMID:32151560; (TS15, immunohistochemistry) PMID:12879075; 2 more
- Actc1: (TS15, RNA in situ) PMID:14516662
- Actn2 (actinin alpha 2): (TS17, immunohistochemistry) PMID:23351706; (TS17, immunohistochemistry) PMID:22683331
- Adm (adrenomedullin): (TS15, immunohistochemistry) PMID:9724050
- Ankrd1 (ankyrin repeat domain 1): (TS17, RNA in situ) PMID:9425147
- Armh4 (armadillo-like helical domain containing 4): (TS18, RNA in situ) PMID:31655130
- Asb2 (ankyrin repeat and SOCS box-containing 2): (TS15, RNA in situ) PMID:34845242
- Bmp10 (bone morphogenetic protein 10): (TS15, RNA in situ) PMID:17460765
- Bmp5 (bone morphogenetic protein 5): (TS13, RNA in situ) PMID:9056639
- Bmp7 (bone morphogenetic protein 7): (TS13, RNA in situ) PMID:9056639
- Cacnb2 (calcium channel, voltage-dependent, beta 2 subunit): (TS17, immunohistochemistry) PMID:15108317
- Cacnb4 (calcium channel, voltage-dependent, beta 4 subunit): (TS17, immunohistochemistry) PMID:15108317
- Cav3 (caveolin 3): (TS16, RNA in situ) PMID:10835421
- Cdh2 (cadherin 2): (TS15, immunohistochemistry) PMID:9240562
- Chd4 (chromodomain helicase DNA binding protein 4): (TS15, immunohistochemistry) PMID:27166947
- Cited1 (Cbp/p300-interacting transactivator with Glu/Asp-rich carboxy-terminal domain 1): (TS17, RNA in situ) PMID:9533950
- Ckb (creatine kinase, brain): (TS17, RNA in situ) PMID:16894625
- Col2a1 (collagen, type II, alpha 1): (TS17, RNA in situ) PMID:1879363
- Crabp1 (cellular retinoic acid binding protein I): (TS18, immunohistochemistry) PMID:21409183; (TS16, immunohistochemistry) PMID:21409183
- Crabp2 (cellular retinoic acid binding protein II): (TS16, immunohistochemistry) PMID:21409183; (TS18, immunohistochemistry) PMID:21409183
- Crebbp (CREB binding protein): (TS17, immunohistochemistry) PMID:19272189
- Cst3 (cystatin C): (TS16, RNA in situ) PMID:14516662
- Cybb (cytochrome b-245, beta polypeptide): (TS17, immunohistochemistry) PMID:32655758
- Dag1 (dystroglycan 1): (TS17, immunohistochemistry) PMID:17676646
- Des (desmin): (TS15, immunohistochemistry) PMID:9285645; (TS15, immunohistochemistry) PMID:10381888
- Dok5 (docking protein 5): (TS15, immunohistochemistry) PMID:19800350
- Dsp (desmoplakin): (TS14, immunohistochemistry) PMID:16086310
- Ednra (endothelin receptor type A): (TS15, RNA in situ) PMID:9449664; (TS13, RNA in situ) PMID:25050930; 1 more
- Ep300 (E1A binding protein p300): (TS17, immunohistochemistry) PMID:19272189
- Ephb3 (Eph receptor B3): (TS14, RNA in situ) PMID:7893599
- Erbb2 (erb-b2 receptor tyrosine kinase 2): (TS17, immunohistochemistry) PMID:7477377
- Erbb4 (erb-b2 receptor tyrosine kinase 4): (TS17, RNA in situ) PMID:7477376; (TS15, RNA in situ) PMID:7477376
- Esrra (estrogen related receptor, alpha): (TS17, RNA in situ) PMID:9256346
- Fn1 (fibronectin 1): (TS17, immunohistochemistry) PMID:26845241
- Gata4 (GATA binding protein 4): (TS13, knock-in reporter) PMID:30530745; (TS15, RNA in situ) PMID:12761855
- Gata6 (GATA binding protein 6): (TS15, RNA in situ) PMID:16621466
- Gja1 (gap junction protein, alpha 1): (TS17, RNA in situ) PMID:9285645; (TS15, immunohistochemistry) PMID:9285645; 2 more
- Gja5 (gap junction protein, alpha 5): (TS17, immunohistochemistry) PMID:9285645; (TS15, immunohistochemistry) PMID:9285645; 1 more
- Gjc1 (gap junction protein, gamma 1): (TS17, immunohistochemistry) PMID:10381888; (TS16, RNA in situ) PMID:10381888; 1 more
- Gsn (gelsolin): (TS17, RNA in situ) PMID:16894625
- H19 (H19, imprinted maternally expressed transcript): (TS17, RNA in situ) PMID:31678627
- Hacd1 (3-hydroxyacyl-CoA dehydratase 1): (TS17, RNA in situ) PMID:10644438
- Hand1 (heart and neural crest derivatives expressed 1): (TS15, RNA in situ) PMID:10021345; (TS17, knock-in reporter) PMID:31366290
- Hey2 (hairy/enhancer-of-split related with YRPW motif 2): (TS13, RNA in situ) PMID:32035085; (TS17, RNA in situ) PMID:10415358; 4 more
- Hsp90b1 (heat shock protein 90, beta (Grp94), member 1): (TS17, immunohistochemistry) PMID:9363855; (TS15, immunohistochemistry) PMID:9363855
- Hspa5 (heat shock protein family A (Hsp70) member 5): (TS15, immunohistochemistry) PMID:10926097; (TS17, immunohistochemistry) PMID:10926097
- Ippk (inositol 1,3,4,5,6-pentakisphosphate 2-kinase): (TS14, knock-in reporter) PMID:15939868
- Irx1 (Iroquois homeobox 1): (TS17, RNA in situ) PMID:10926765
- Irx2 (Iroquois homeobox 2): (TS17, RNA in situ) PMID:10926765
- Irx3 (Iroquois related homeobox 3): (TS14, RNA in situ) PMID:11520674; (TS15, RNA in situ) PMID:10926765
- Irx4 (Iroquois homeobox 4): (TS15, RNA in situ) PMID:11784028; (TS15, RNA in situ) PMID:10882515; 4 more
- Irx5 (Iroquois homeobox 5): (TS15, RNA in situ) PMID:10882515
- Itga6 (integrin alpha 6): (TS15, immunohistochemistry) PMID:9019241; (TS15, immunohistochemistry) PMID:7583004; 2 more
- Jag1 (jagged 1): (TS15, immunohistochemistry) PMID:23314057
- Jarid2 (jumonji and AT-rich interaction domain containing 2): (TS15, RNA in situ) PMID:20549724
- Kazn (kazrin, periplakin interacting protein): (TS14, immunohistochemistry) PMID:16086310
- Kcne1 (potassium voltage-gated channel, Isk-related subfamily, member 1): (TS15, RNA in situ) PMID:11557234
- Kcnk3 (potassium channel, subfamily K, member 3): (TS17, immunohistochemistry) PMID:16145663
- Kcnq1 (potassium voltage-gated channel, subfamily Q, member 1): (TS17, immunohistochemistry) PMID:11557234; (TS17, RNA in situ) PMID:11557234; 1 more
- Lama1 (laminin, alpha 1): (TS17, immunohistochemistry) PMID:17676646
- Lbh (limb-bud and heart): (TS15, RNA in situ) PMID:15958514; (TS17, RNA in situ) PMID:11336496; 1 more
- Lbx1 (ladybird homeobox 1): (TS18, knock-in reporter) PMID:12522123
- Map3k5 (mitogen-activated protein kinase kinase kinase 5): (TS17, RNA in situ) PMID:17602894
- Mef2c (myocyte enhancer factor 2C): (TS17, immunohistochemistry) PMID:23468913
- Mest (mesoderm specific transcript): (TS13, RNA in situ) PMID:12242721; (TS17, RNA in situ) PMID:12242721
- Mga (MAX gene associated): (TS17, knock-in reporter) PMID:29066359
- Mib1 (MIB E3 ubiquitin protein ligase 1): (TS15, RNA in situ) PMID:23314057
- Mir503hg (Mir503, Mir351, and Mir322 host gene): (TS17, RNA in situ) PMID:36929003
- Mki67 (antigen identified by monoclonal antibody Ki 67): (TS17, immunohistochemistry) PMID:20139090
- Mov10l1 (Mov10 like RISC complex RNA helicase 1): (TS17, RNA in situ) PMID:11397016; (TS15, RNA in situ) PMID:11397016
- Mrtfb (myocardin related transcription factor B): (TS15, knock-in reporter) PMID:17183527
- Mtus1 (mitochondrial tumor suppressor 1): (TS15, RNA in situ) PMID:24288149; (TS13, RNA in situ) PMID:24288149
- Mycn (Mycn proto-oncogene, bHLH transcription factor): (TS15, RNA in situ) PMID:11756639
- Myh7: (TS16, RNA in situ) PMID:9892427; (TS15, immunohistochemistry) PMID:9892427
- Myl2 (myosin, light polypeptide 2, regulatory, cardiac, slow): (TS15, RNA in situ) PMID:10882515; (TS15, RNA in situ) PMID:10021345; 8 more
- Mylpf (myosin light chain, phosphorylatable, fast skeletal muscle): (TS15, RNA in situ) PMID:8076526
- Ncoa4 (nuclear receptor coactivator 4): (TS15, immunohistochemistry) PMID:20354146; (TS17, immunohistochemistry) PMID:20354146
- Nedd9 (neural precursor cell expressed, developmentally down-regulated gene 9): (TS17, immunohistochemistry) PMID:18282814; (TS16, RNA in situ) PMID:18282814
- Nkx2-5 (NK2 homeobox 5): (TS13, RNA in situ) PMID:27026076; (TS15, RNA in situ) PMID:9621431
- Nog (noggin): (TS16, knock-in reporter) PMID:17218603
- Nppa (natriuretic peptide type A): (TS15, RNA in situ) PMID:10882515; (TS15, RNA in situ) PMID:17460765; 1 more
- Ntrk3 (neurotrophic tyrosine kinase, receptor, type 3): (TS15, immunohistochemistry) PMID:8841198
- Pcna (proliferating cell nuclear antigen): (TS15, immunohistochemistry) PMID:10021345
- Pitx2 (paired-like homeodomain transcription factor 2): (TS17, RNA in situ) PMID:12397115
- Plxna1 (plexin A1): (TS17, RNA in situ) PMID:14977921
- Popdc2 (popeye domain containing 2): (TS13, RNA in situ) PMID:10882522; (TS15, RNA in situ) PMID:10882522; 1 more
- Ppp2r5c (protein phosphatase 2, regulatory subunit B', gamma): (TS16, immunohistochemistry) PMID:24425002
- Rbp7 (retinol binding protein 7, cellular): (TS16, RNA in situ) PMID:11022035
- Rcan1 (regulator of calcineurin 1): (TS16, knock-in reporter) PMID:12515860
- Rock2 (Rho-associated coiled-coil containing protein kinase 2): (TS17, RNA in situ) PMID:12508221
- Rxra (retinoid X receptor alpha): (TS17, immunohistochemistry) PMID:18282814
- S100a1 (S100 calcium binding protein A1): (TS15, RNA in situ) PMID:11108964; (TS17, RNA in situ) PMID:11108964
- S1pr1 (sphingosine-1-phosphate receptor 1): (TS17, immunohistochemistry) PMID:21668976
- Scn1b (sodium channel, voltage-gated, type I, beta): (TS15, immunohistochemistry) PMID:15721864
- Scpep1 (serine carboxypeptidase 1): (TS15, immunohistochemistry) PMID:16461364
- Sema6d (sema domain, transmembrane domain (TM), and cytoplasmic domain, (semaphorin) 6D): (TS17, RNA in situ) PMID:14977921
- Shroom3 (shroom family member 3): (TS15, knock-in reporter) PMID:40920782; (TS17, knock-in reporter) PMID:40920782; 1 more
- Slc8a1 (solute carrier family 8 (sodium/calcium exchanger), member 1): (TS15, immunohistochemistry) PMID:11458386; (TS15, RNA in situ) PMID:10525196; 1 more
- Slit3 (slit guidance ligand 3): (TS17, immunohistochemistry) PMID:20941780
- Smpx (small muscle protein, X-linked): (TS17, RNA in situ) PMID:15042700; (TS17, RNA in situ) PMID:10882515; 2 more
- T (brachyury, T-box transcription factor T): (TS13, immunohistochemistry) PMID:16545989
- Tbx18 (T-box18): (TS17, RNA in situ) PMID:19369973; (TS17, immunohistochemistry) PMID:19369973
- Tbx2 (T-box 2): (TS15, RNA in situ) PMID:15042700
- Tbx20 (T-box 20): (TS15, immunohistochemistry) PMID:21586270; (TS14, RNA in situ) PMID:14550786; 3 more
- Tbx5 (T-box 5): (TS17, RNA in situ) PMID:16894625
- Tfap2d (transcription factor AP-2, delta): (TS17, RNA in situ) PMID:12711551; (TS15, RNA in situ) PMID:12711551
- Tgfb1 (transforming growth factor, beta 1): (TS17, immunohistochemistry) PMID:15305298; (TS15, immunohistochemistry) PMID:7485998; 1 more
- Tgfb2 (transforming growth factor, beta 2): (TS15, RNA in situ) PMID:12815630; (TS13, RNA in situ) PMID:7687212
- Tgfbr1 (transforming growth factor, beta receptor I): (TS13, immunohistochemistry) PMID:9879710; (TS15, immunohistochemistry) PMID:9879710; 1 more
- Tgfbr2 (transforming growth factor, beta receptor II): (TS17, immunohistochemistry) PMID:9879710; (TS13, immunohistochemistry) PMID:9879710; 1 more
- Tll1 (tolloid-like): (TS15, RNA in situ) PMID:10331975; (TS17, RNA in situ) PMID:10331975
- Tmsb4x (thymosin, beta 4, X chromosome): (TS16, RNA in situ) PMID:14516662
- Tnc (tenascin C): (TS15, knock-in reporter) PMID:12823230
- Tnni3 (troponin I, cardiac 3): (TS14, immunohistochemistry) PMID:24623077; (TS17, immunohistochemistry) PMID:24623077; 1 more
- Tnnt2 (troponin T2, cardiac): (TS17, immunohistochemistry) PMID:24123507
- Uaca (uveal autoantigen with coiled-coil domains and ankyrin repeats): (TS17, RNA in situ) PMID:12761289
- Vcan (versican): (TS14, RNA in situ) PMID:9734475; (TS17, RNA in situ) PMID:9734475; 1 more
- Vegfa (vascular endothelial growth factor A): (TS17, RNA in situ) PMID:11290292
- Vegfb (vascular endothelial growth factor B): (TS17, RNA in situ) PMID:10340753; (TS15, RNA in situ) PMID:10340753; 2 more
- Wnt2 (WNT family member 2): (TS15, RNA in situ) PMID:16621466
- Yaf2 (YY1 associated factor 2): (TS16, RNA in situ) PMID:14557078

Structure: primitive ventricle cardiac muscle
Identifier: EMAPA:16353
Parent terms: part of primitive ventricle; part of cardiac muscle tissue
